Macropis fulvipes: curated Gene Ontology annotations
Source: UniProt-GOA
Evidence codes: EXP inferred from experiment; IDA direct assay

defense response to Gram-negative bacterium (biological process, GO:0050829)
- C0HL98 (Macropin): involved in, IDA in interaction with taxon 562 PMID:29185466; involved in, IDA in interaction with taxon 287 PMID:29185466

defense response to Gram-positive bacterium (biological process, GO:0050830)
- C0HL98: involved in, IDA in interaction with taxon 1423 PMID:29185466; involved in, IDA in interaction with taxon 1280 PMID:29185466

defense response to fungus (biological process, GO:0050832)
- C0HL98: involved in, IDA in interaction with taxon 5476 PMID:29185466

disruption of plasma membrane integrity in another organism (biological process, GO:0051673)
- C0HL98: involved in, IDA PMID:29185466

killing of cells of another organism (biological process, GO:0031640)
- C0HL98: involved in, IDA in interaction with taxon 562 PMID:29185466; involved in, IDA in interaction with taxon 287 PMID:29185466; involved in, IDA in interaction with taxon 1423 PMID:29185466

extracellular region (cellular component, GO:0005576)
- C0HL98: located in, EXP PMID:24616110; located in, IDA PMID:29185466
